# chondroitin sulfate degradation (metazoa)

Organism: Mus musculus
Source: MouseCyc, ConsensusPathDB

Genes (3):
- Arsb (arylsulfatase B)
- Arsj (arylsulfatase J)
- Galns (galactosamine (N-acetyl)-6-sulfatase)
